Organism: Homo sapiens
Source: Human Phenotype Ontology gene annotations

Genes with this phenotype in their diseases (4):
- IRF6 (interferon regulatory factor 6): Autosomal dominant popliteal pterygium syndrome (ORPHA:1300, frequent)
- GLYCTK (glycerate kinase): D-glyceric aciduria (ORPHA:941, occasional); D-glyceric aciduria (OMIM:220120)
- AMT (aminomethyltransferase): glycine encephalopathy 2 (OMIM:620398, 16/16)
- GLRX5 (glutaredoxin 5): Childhood-onset spasticity with hyperglycinemia (ORPHA:401866, very frequent)

Phenotype: Nonketotic hyperglycinemia
Identifier: HP:0008288
Parent terms: is a Hyperglycinemia
